Kinase: DAPK1 (death associated protein kinase 1)
Species: Homo sapiens
Database: KEA3, mentha library
Content: binding partners from mentha

Interacting proteins (54):
- ACTC1 (actin alpha cardiac muscle 1)
- BAG2 (BAG cochaperone 2)
- BECN1 (beclin 1)
- CALM3 (calmodulin 3)
- CAPZA2 (capping actin protein of muscle Z-line subunit alpha 2)
- CAPZB (capping actin protein of muscle Z-line subunit beta)
- CCNDBP1 (cyclin D1 binding protein 1)
- COPS5 (COP9 signalosome subunit 5)
- CORO1C (coronin 1C)
- CUL3 (cullin 3)
- DAPK1 (death associated protein kinase 1)
- DDX5 (DEAD-box helicase 5)
- EEF2 (eukaryotic translation elongation factor 2)
- ERP44 (endoplasmic reticulum protein 44)
- FADD (Fas associated via death domain)
- HSP90AA1 (heat shock protein 90 alpha family class A member 1)
- IFI30 (IFI30 lysosomal thiol reductase)
- IKBKG (inhibitor of nuclear factor kappa B kinase regulatory subunit gamma)
- IVNS1ABP (influenza virus NS1A binding protein)
- KLHL20 (kelch like family member 20)
- KRIT1 (KRIT1 ankyrin repeat containing)
- LNX1 (ligand of numb-protein X 1)
- LRRK1 (leucine rich repeat kinase 1)
- LRRK2 (leucine rich repeat kinase 2)
- MAPK1 (mitogen-activated protein kinase 1)
- MAPK3 (mitogen-activated protein kinase 3)
- MDM2 (MDM2 proto-oncogene)
- MIB1 (MIB E3 ubiquitin protein ligase 1)
- MYL12B (myosin light chain 12B)
- MYO1B (myosin IB)
- MYO1D (myosin ID)
- PDCD6 (programmed cell death 6)
- PPP2CA (protein phosphatase 2 catalytic subunit alpha)
- PPP2R1A (protein phosphatase 2 scaffold subunit Aalpha)
- PPP2R1B (protein phosphatase 2 scaffold subunit Abeta)
- PPP2R2A (protein phosphatase 2 regulatory subunit Balpha)
- PPP2R2D (protein phosphatase 2 regulatory subunit Bdelta)
- PPP2R5A (protein phosphatase 2 regulatory subunit B'alpha)
- RIPK3 (receptor interacting serine/threonine kinase 3)
- ST13 (ST13 Hsp70 interacting protein)
- SVIL (supervillin)
- TMOD3 (tropomodulin 3)
- TNFRSF1A (TNF receptor superfamily member 1A)
- TP53 (tumor protein p53)
- TPM3 (tropomyosin 3)
- TSC1 (TSC complex subunit 1)
- TSC2 (TSC complex subunit 2)
- TTLL3 (tubulin tyrosine ligase like 3)
- TWF1 (twinfilin actin binding protein 1)
- UBC (ubiquitin C)
- UNC5A (unc-5 netrin receptor A)
- UNC5B (unc-5 netrin receptor B)
- UNC5C (unc-5 netrin receptor C)
- YWHAQ (tyrosine 3-monooxygenase/tryptophan 5-monooxygenase activation protein theta)
